Organism: Homo sapiens
Source: Enrichr library Rare Diseases AutoRIF ARCHS4 Predictions
Set type: genes associated with a disease
Resource: https://amp.pharm.mssm.edu/geneshot/

Genes (200):
ABCA7, ABCD1, ACAP3, ACIN1, AKAP8L, AKT1, AKT1S1, AMDHD2, AMPD2, ANAPC2, ANKRD30BL, AP1B1, AP5Z1, ARAP1, ARAP3, ARFGAP1, ARHGAP4, ARHGEF11, ARHGEF2, ARRB2, ASXL1, ATXN2L, BAG6, BAX, BRD2,
CABIN1, CCAR2, CDC37, CHERP, CHPF2, CIC, CLASRP, CLCN7, CNOT3, COL4A2, CORO7, CPSF1, CPSF7, CROCC, CSK, CSNK1G2, CUL9, DCAF15, DENND4B, DHX34, DIDO1, DNM2, DPP7, EML3, EP400,
EXOC7, FAAP100, FBRS, FBXL14, FBXL19, FHOD1, GAA, GAK, GATAD2A, GCN1, GMIP, GNAI2, GNB2, GRK2, GRN, GTF3C1, HCFC1, HDAC10, HIRA, HMGXB3, HTT, ILF3, IMPDH1, INPPL1, INTS1,
INTS3, KAT2A, KDM5C, KLF16, LENG8, LRWD1, MAML1, MAN1B1, MAN2B1, MAN2C1, MAP3K11, MAP3K3, MCM3AP, MED15, MED25, MGAT1, MGRN1, MIB2, MOGS, MROH1, MTOR, MYO9B, NAGLU, NBEAL2, NCKAP5L,
NCOR2, NDOR1, NEURL4, NPEPL1, NPLOC4, NUCB1, OGFR, PBX2, PCNX3, PGAP6, PHC2, PHF12, PHRF1, PIP5K1C, PITPNM1, PKD1P1, PKN1, PLCG1, PLEKHM2, PLEKHO2, PLXNB2, PLXND1, POLR2A, POLRMT, PPM1F,
PPP1R12C, PPP1R9B, PPP6R1, PPP6R2, PRKCSH, PRMT2IP, PRR12, PRRC2A, PRRC2B, RAB35, RALGDS, RAPGEF1, RELT, REXO1, RFNG, RLBP1, RP11-514P8.6, RP11-958N24.1, RPTOR, SBF1, SCAF1, SEPTIN9, SGSM2, SIN3B, SKIC2,
SLC12A9, SLC45A4, SLC4A2, SMARCD1, SMG1P3, SMG5, SNRNP70, SRCAP, SRRM2, SRRT, STRN4, SUPT6H, SYMPK, TAF1C, TAOK2, TBC1D10B, TBC1D2B, TBC1D9B, TCIRG1, TFE3, TGFB1, TIGD1, TMEM184B, TMEM259, TPCN1,
TRABD, TRAPPC10, TRAPPC14, TRMU, TRPC4AP, TRRAP, TYK2, UBA1, UBR4, UBTD1, UNC93B1, UPF1, USF2, USP19, WASH2P, WDR6, WDR81, WDTC1, XAB2, ZBTB40, ZNF592, ZNF710, ZNF865, ZSWIM8, ZYX

Gene list: Lenz microphthalmia syndrome
